microRNA set: CCT8
Species: Homo sapiens
Database: miEAA, NPInter mature

microRNAs (21):
hsa-miR-1197 hsa-miR-129-2-3p hsa-miR-129-5p hsa-miR-132-3p hsa-miR-141-3p hsa-miR-16-1-3p hsa-miR-200a-5p hsa-miR-211-3p hsa-miR-212-5p hsa-miR-216a-3p hsa-miR-27b-3p hsa-miR-299-3p hsa-miR-29a-5p hsa-miR-29b-2-5p hsa-miR-301a-3p hsa-miR-3681-3p hsa-miR-384 hsa-miR-615-3p hsa-miR-7-2-3p hsa-miR-708-3p hsa-miR-93-3p
